Organism: Homo sapiens
Source: DGIdb

Targets (9):
- UGT2B10 (UDP glucuronosyltransferase family 2 member B10): PharmGKB
- CYP2D6 (cytochrome P450 family 2 subfamily D member 6 (gene/pseudogene)): DTC
- ATXN2 (ataxin 2): DTC
- UGT1A4 (UDP glucuronosyltransferase family 1 member A4): PharmGKB
- DRD1 (dopamine receptor D1): DTC
- CYP1A2 (cytochrome P450 family 1 subfamily A member 2): PharmGKB
- CHRM1 (cholinergic receptor muscarinic 1): modulator; GuideToPharmacology, TTD
- CYP2C19 (cytochrome P450 family 2 subfamily C member 19): PharmGKB
- CYP3A4 (cytochrome P450 family 3 subfamily A member 4): DTC, PharmGKB

Compound: N-DESMETHYLCLOZAPINE
